Abnormal Seizure Response To Electrical Stimulation MP:0001650
Mus musculus, Enrichr library MGI Mammalian Phenotype Level 4 2024

Set type: genes associated with a phenotype
Resource: http://www.informatics.jax.org/

Genes (15):
Dnm1 Hrh2 Htr7 Prickle2 Syn1 Fosb Hexb Akt3 Kcnq2 Kcnq3 Kcnt1 Celf4 Prickle1 Fcgr2b Scn9a
